Gene group: U4/U6 small nuclear ribonucleoprotein particle
Species: Homo sapiens
Database: HGNC gene groups
Description: In order for U6 snRNA to enter into functional spliceosomes, it must first interact with U4 snRNA through an extensive base-pair interaction in a di-snRNP. Of the five snRNAs, U6 is the most likely to play a direct role in catalysis since it associates with the 5′ splice site of the pre-mRNA in the active core of functional spliceosomes (PMID:20659011) References: PMID:20659011, PMID:26894541.
Identifier: HGNC group 1502
Parent terms: subgroup of tri-snRP complex
Child terms with annotated genes: Sm spliceosomal proteins (SNRP) (8)

Members (7):
- SNU13 (small nuclear ribonucleoprotein 13)
- RNU4-1 (RNA, U4 small nuclear 1)
- PPIH (peptidylprolyl isomerase H)
- RNU6-1 (RNA, U6 small nuclear 1)
- PRPF4 (pre-mRNA splicing tri-snRNP complex factor PRPF4)
- PRPF31 (pre-mRNA processing factor 31)
- PRPF3 (pre-mRNA processing factor 3)

Further genes annotated to more specific terms (8):
SNRPD3, SNRPF, SNRPE, SNRPN, SNRPG, SNRPD2, SNRPB, SNRPD1
